Organism: Homo sapiens
Source: miEAA, miRWalk Pathways mature

microRNAs (34):
hsa-let-7e-5p, hsa-miR-1-3p, hsa-miR-125b-5p, hsa-miR-296-3p, hsa-miR-500a-5p, hsa-miR-331-3p, hsa-miR-335-5p, hsa-miR-218-5p, hsa-miR-30b-5p, hsa-miR-124-3p, hsa-miR-192-5p, hsa-miR-484, hsa-let-7b-5p, hsa-miR-20a-5p, hsa-miR-215-5p, hsa-miR-26b-5p, hsa-miR-615-3p, hsa-miR-92a-3p, hsa-miR-10a-5p, hsa-miR-375-3p, hsa-miR-18a-5p, hsa-miR-132-3p, hsa-miR-93-5p, hsa-miR-1226-3p, hsa-miR-152-3p,
hsa-miR-21-5p, hsa-miR-1301-3p, hsa-miR-19b-3p, hsa-miR-10b-5p, hsa-miR-320a-3p, hsa-miR-16-5p, hsa-miR-193b-3p, hsa-miR-34a-5p, hsa-miR-99a-5p

microRNA set: hsa00534 Heparan sulfate biosynthesis
